Organism: Danio rerio
Source: ZFIN single-gene phenotypes, by affected structure or process
Aspect: biological process

Genes whose perturbation gives this phenotype (3):
- glrx2 (glutaredoxin 2): (disrupted) WT + MO1-glrx2 ZDB-PUB-111206-8
- pitpnaa (phosphatidylinositol transfer protein, alpha a): (disrupted) WT + MO1-pitpnaa ZDB-PUB-051031-14
- appb (amyloid beta precursor protein b): (disrupted) rw0Tg + MO1-appb ZDB-PUB-120503-12; (disrupted) rw0Tg + MO3-appb ZDB-PUB-120503-12

Further genes annotated to more specific terms (222):
ache adcy8 agrn ahi1 alcamb aldh1a2 als2b anos1a ap1s1 apc apobec2a apobec2b asah1b ascc1 ascl1a atl1 atoh7 bdnf beyo bln bluk boc boj brd brek
capn1a ccdc80l1 ccsapb cdh11 cdh2 cdh4 chd7 chodl chp1 chrna1 clew cln3 cnr1 cntn2 col19a1 col4a5 col6a2 col6a3 col6a4a col6a4b coro1a cpsf1 cxcl12a cxcl12b cxcr4b
cyfip2 daam1a dagla dcc ddl dhv disp1 dla dpysl2b dpysl3 dusp26 dzip1 emx3 esa exa exosc3 exosc8 ext2 extl3 fam53b fbxo5 fezf2 fgf19 fgf8a flt4
fmr1 foxd1 fus fuzz fzd3a gars1 gas7a gdf6a gle1 gli1 gli2a gli2b gmds gna grna hnrnpr isl1a islr2 ist1 katna1 kctd13 kif15 kif22 kif5aa kifbp
kof l1cama l1camb lama1 lamb1a lamc1 late lhx2b loe lpin1a mapk3 mapk8ip3 mecp2 med12 mfn2 mib1 mich mio mir125b-1 miss mkn mmp14a mmp2 musk mycbp2
myf6 myo7aa ncam1a ncam1b ncoa3 ndr2 nedd1 neurog1 nkx2.2a nos1 notch1a notum2 nrp1a nsfa ntn1a ntn1b olfm1a olfm2a pax2a pcdh15a pigk pink1 plod3 plxna3 ppp4ca
prdm14 prickle1a ptch2 ptprfa ptprfb rb1 rbm7 rgd rgs4 robo2 robo3 rtn4a rtn4b rtn4r scn1bb scrib sema3aa sema3d sema5a shha shir slbp slc17a6b slc33a1 slc35b2
smn1 smo spast spg11 srrm4 st8sia2 tard tardbpb tbx6 tcf7l1b tenm4 tlcd3ba tmem41b tmem59l tncb top2b tot tpp1 tppp2 tps trarg1a trip4 ttn.2 ulk2 unm_p32cqeg
unm_tc265y unm_tc38 unm_tj256 unm_tk48z unm_tm147z unm_tm276y unm_tm43 unm_tm46z unm_tp32 unm_tv56 unm_tv59z unm_tw3z unm_ty31y unm_ty6z unm_ty77z vangl2 vegfc walk washc5 wnt11 woe zfyve26

Phenotype: neuron projection development
The process whose specific outcome is the progression of a neuron projection over time, from its formation to the mature structure. A neuron projection is any process extending from a neural cell, such as axons or dendrites (collectively called neurites).
Identifier: GO:0031175
Parent terms: is a plasma membrane bounded cell projection organization; part of neuron development
Child terms with annotated genes: dendrite development (3); neuron projection regeneration (3); neuron projection morphogenesis (215); inner ear receptor cell stereocilium organization (3); axon development (219); neuron projection guidance (140); neuron projection fasciculation (10)
